Organism: Homo sapiens
Source: Harmonizome dataset GO Biological Process Annotations
Set type: biological process
Association: gene-biological process associations from curated gene annotations
Measurement: association by literature curation

Genes (542):
ACSBG1 ACVR1 ACVR1B ADA ADAD1 ADCYAP1 ADCYAP1R1 ADM AFF4 AGFG1 AHR AKAP9 AKR1C3 AKT1 ALKBH1 ALOX15B ALPL AMH AMHR2 ANG ANGPT2 ANKRD7 ANXA1 AR AREG
ARID1A ARID4A ARID4B ARID5B ARNT ASB1 ASCL2 ASPM ATM ATRX AXL B4GALT1 BAK1 BASP1 BAX BBS2 BBS4 BCL2 BCL2L1 BCL2L11 BIK BIRC2 BIRC6 BMP15 BMP4
BMP5 BMP6 BMPR1A BOK BPTF BRCA2 BSG BSPH1 CABYR CAPZA3 CASP2 CASP5 CASP8 CATSPER3 CATSPER4 CATSPERD CBX2 CCDC182 CCN1 CCNB1 CCNB1IP1 CCND1 CCNF CD44 CDC25B
CDKL2 CDKN1C CDX2 CDX4 CEBPA CEBPB CELF1 CELF4 CENPI CEP57 CFTR CHD7 CIB1 CITED1 CITED2 CNOT9 CNTFR COL9A3 CRIP1 CSDE1 CSF1 CSF2 CTNNA1 CTNNB1 CTSB
CTSV CUL7 CXCL12 CXCR4 CYP11A1 CYP17A1 CYP19A1 CYP27B1 CYP7B1 DACH1 DACH2 DAZAP1 DAZL DCN DDIAS DDX20 DDX25 DEAF1 DEDD DHCR24 DHH DIAPH2 DICER1 DLD DLG1
DLX3 DMC1 DMRT1 DMRT3 DMRTA1 DMRTA2 DMRTB1 DMRTC2 DNAAF11 DNAJC19 DND1 DPY19L2 DZIP1 E2F7 E2F8 EGFR EGLN1 EIF2B2 EIF2B4 EIF2B5 EIF2S2 EOMES EPAS1 EPOR ERCC1
EREG ERF ESR1 ESR2 ESRRB ESX1 ETNK2 ETV2 FABP9 FANCA FANCC FANCF FANCG FBXO5 FBXW8 FEM1B FGF10 FGF8 FGF9 FGFR2 FIGLA FKBP4 FMN2 FNDC3A FOSL1
FOXA1 FOXC1 FOXD3 FOXF2 FOXL2 FOXO3 FRS2 FSCN3 FSHR FST FSTL3 FZD5 GAB1 GALNTL5 GATA1 GATA2 GATA3 GATA4 GATA6 GCM1 GDF7 GDF9 GHRL GHSR GJB2
GJB3 GJB5 GLI2 GPR149 GRB2 HAND1 HES1 HEXB HEY1 HEY2 HIF1A HMGB2 HMGCS1 HNF4A HOOK1 HORMAD1 HOXA10 HOXA11 HOXA13 HOXA9 HOXB13 HOXD13 HS6ST1 HSD17B2 HSD17B3
HSD17B4 HSF1 HSP90AB1 HSPA2 ICAM1 IDH1 IFT88 IGF1 IGF1R IL10 IL1A IL1B IMMP2L ING2 INHA INHBA INHBB INSL3 INSL6 INSR INSRR IRF2BPL IRX5 ITGB8 JAM3
JUNB KASH5 KDR KIT KITLG KLHL10 KMT2B KMT2D KNL1 KRT19 KRT8 LEP LFNG LGR4 LHB LHCGR LHX1 LHX3 LHX4 LHX8 LHX9 LIF LIN28A LRP6 MAMLD1
MAP2K1 MAP3K4 MAPK1 MARF1 MAS1 MAST2 MC2R MDFI MEA1 MED1 MEI1 MEI4 MERTK MET MGST1 MKKS MLH1 MMP14 MMP19 MOV10L1 MSH2 MSH4 MTOR MYOCD NANOG
NANOS3 NCOA1 NCOA3 NCOA4 NCOA6 NDP NECTIN2 NEURL1 NFE2 NIPBL NKX2-1 NKX3-1 NME5 NOBOX NODAL NOG NOTCH1 NOTCH2 NPHP1 NPM2 NR0B1 NR2F2 NR5A1 NSDHL NTRK1
NUP210L NUPR1 OCA2 ODF2 OSR1 OVOL2 PABPC1L PACRG PAFAH1B1 PANK2 PAQR5 PAQR7 PAQR8 PATZ1 PAX2 PBRM1 PBX1 PCDH12 PCSK4 PCYT1B PDE3A PDGFB PDGFRA PDILT PGR
PHB2 PHLDA2 PITX2 PIWIL1 PIWIL2 PKD1 PKD2 PLA2G3 PLAC1 PLAG1 PLCD1 PLCD3 PLD6 PLEKHA1 PLG PLK4 PPARD PPARG PRDM1 PRDM14 PRDX3 PRDX4 PRKACA PRKACG PRKDC
PRLR PRSS42P PSAP PTCHD3 PTEN PTGDR PTGS2 PTK2 PTK2B PTPN11 QKI RAB13 RAD21L1 RAN RARA RARG RBM15 RBMY1B RBP4 RBPJ RDH10 REC8 REN RHBDD1 RNASE10
RNF17 RNF38 RNF8 ROPN1L ROR2 RPS6 RPS6KA2 RPS6KB1 RRM1 RSPO3 RTCB RXFP2 RXRA RXRB SALL1 SCX SDC1 SEC23IP SENP2 SEPTIN4 SERPINB5 SERPINE2 SETD2 SF1 SFRP1
SFRP2 SGPL1 SHBG SHH SIX4 SIX5 SLC26A3 SLC26A6 SLC26A8 SLC8A1 SLIRP SMAD5 SMAD9 SNAI1 SOCS3 SOD1 SOHLH1 SOX15 SOX2 SOX3 SOX8 SOX9 SP1 SP3 SPACA1
SPAG6 SPANXB1 SPEM1 SPINT1 SPO11 SPP1 SRC SRD5A1 SRD5A2 SRY STAR STAT5A STAT5B STC1 STC2 STK11 STK3 STK4 STOX2 STRA6 STRA8 STRBP SYCP2 TAF4 TAF4B
TBC1D20 TBPL1 TBX3 TCF21 TCF7 TCF7L2 TDRD1 TDRD5 TDRD6 TDRD7 TESC TEX11 TEX15 TFAP2C TFEB TGFB1 TGFBR1 TIAL1 TIPARP TLR3 TLR5 TMED2 TMF1 TNC TNFSF10
TNP1 TP63 TPGS1 TRIM28 TRIP13 TSPY2 TSPY4 TSPY8 TSSK1B TSSK2 TTLL5 TTPA TXNDC8 TYRO3 UBE2B UBE3A UTF1 VDR VEGFA VGF VWF WDR48 WDR77 WNT2 WNT2B
WNT4 WNT5A WNT7A WNT7B WNT9B WT1 YBX2 YBX3 ZFAT ZFP36L1 ZFP42 ZFPM2 ZGLP1 ZMYND15 ZP3 ZPBP ZPBP2

Set: developmental process involved in reproduction
A developmental process in which a progressive change in the state of some part of an organism specifically contributes to its ability to form offspring. (Gene Ontology, GO_0003006)
Link: http://amigo.geneontology.org/amigo/term/GO:0003006
